bullous skin disease
Homo sapiens, DISEASES (Jensen lab), knowledge channel; confidence from 1 to 5

A dermatitis that is characterized by blisters filled with a watery fluid, located in skin. The disease is associated with the amount of gluten ingested.

Identifier: DOID:8502
Synonyms: bullous dermatoses; bullous skin diseases
Parent terms: is a dermatitis; is a connective tissue disease
Child terms with annotated genes: vesiculobullous skin disease (18); pemphigus (1)

Genes annotated directly (1):
- ATP2C1 (ATPase secretory pathway Ca2+ transporting 1): confidence 5, MedlinePlus

Genes annotated directly: confidence 5, MedlinePlus | confidence 4, UniProtKB-KW (10):
- LAMA3 (laminin subunit alpha 3)
- COL17A1 (collagen type XVII alpha 1 chain)
- LAMB3 (laminin subunit beta 3)
- PLEC (plectin)
- KRT14 (keratin 14)
- KRT5 (keratin 5)
- ITGB4 (integrin subunit beta 4)
- COL7A1 (collagen type VII alpha 1 chain)
- LAMC2 (laminin subunit gamma 2)
- ITGA6 (integrin subunit alpha 6)

Genes annotated directly: confidence 4, UniProtKB-KW (6):
CD151 DSP DST EXPH5 ITGA3 KLHL24

Further genes annotated to more specific terms (2):
- HLA-B (major histocompatibility complex, class I, B)
- FERMT1 (FERM domain containing kindlin 1)
